protein O-linked glycosylation via mannose
Candida tropicalis MYA-3404, Gene Ontology annotations

A glycoprotein biosynthetic process starting with the covalent linkage of a mannose via an alpha-glycosidic bond to the oxygen atom of a serine or threonine side chain in a protein, which can be further elongated with the sequential addition of sugar units resulting in the formation of a protein O-linked glycan.

Identifier: GO:0035269
Synonyms: protein amino acid O-linked mannosylation
Parent terms: is a protein O-linked glycosylation
Aspect: biological process
Evidence codes: IEA electronic annotation

Genes annotated directly: acts upstream of or within, IEA (7):
- CTRG_05630 (beta-mannosyltransferase)
- PMT4 (dolichyl-phosphate-mannose-protein mannosyltransferase)
- PMT1 (dolichyl-phosphate-mannose-protein mannosyltransferase)
- MNT2 (alpha-1,2-mannosyltransferase KRE2)
- CTRG_00792 (ribosome dissociation factor)
- BMT3 (Bmt3p)
- MNT1 (alpha-1,2-mannosyltransferase KTR1)
